Organism: Homo sapiens
Source: GenCC gene-disease validity submissions

Genes (1):
- CRYBA4 (crystallin beta A4): moderate (autosomal dominant, Ambry Genetics); limited (autosomal recessive, Ambry Genetics); strong (autosomal dominant, Labcorp Genetics (formerly Invitae)) PMID:1696806 PMID:16960806; definitive (autosomal dominant, G2P) PMID:15452067 PMID:16960806

Disease: cataract 23
Identifier: MONDO:0012489
